RSRC2 (Homo sapiens): relations recorded in curated interaction databases

RSRC2 interacts with AKAP9 (IntAct/BioGRID) [PMID 32296183]; ANAPC15 (BioGRID) [PMID 33961781]; APBA1 (BioGRID) [PMID 33961781]; API5 (BioGRID) [PMID 27684187]; APP (BioGRID) [PMID 21832049]; ARGLU1 (IntAct) [PMID 30698747]; AURKA (BioGRID) [PMID 32989298]; BRD3 (BioGRID) [PMID 31753913]; CHMP4C (BioGRID) [PMID 31586073]; CMTM5 (IntAct/BioGRID) [PMID 25416956, 32296183]; CTAG1A (IntAct/BioGRID) [PMID 32296183]; CTAG1B (IntAct/BioGRID) [PMID 32296183]; CYCS (BioGRID) [PMID 33961781]; DDX23 (BioGRID) [PMID 34079125]; DEDD (IntAct) [PMID 20195357]; DHX8 (BioGRID) [PMID 34079125]; EGFR (BioGRID) [PMID 28065597]; ENG (IntAct/BioGRID) [PMID 31540324]; ESR1 (IntAct/BioGRID) [PMID 31527615]; ESR2 (BioGRID) [PMID 29509190]; FHIP1B (IntAct) [PMID 34882091]; FOXK2 (IntAct/BioGRID) [PMID 25609649]; GOLGA2 (IntAct/BioGRID) [PMID 25416956]; H2BC10 (IntAct/BioGRID) [PMID 25281560]; H2BC4 (IntAct/BioGRID) [PMID 25281560].
RSRC2 interacts with H2BC6 (IntAct/BioGRID) [PMID 25281560]; H2BC7 (IntAct/BioGRID) [PMID 25281560]; H2BC8 (IntAct/BioGRID) [PMID 25281560]; IFI27L1 (BioGRID) [PMID 33961781]; IFI6 (BioGRID) [PMID 33961781]; JMJD6 (IntAct/BioGRID) [PMID 21555454, 28514442, 33961781]; KASH5 (IntAct/BioGRID) [PMID 25416956]; LINC02910 (BioGRID) [PMID 33961781]; MALL (BioGRID) [PMID 33961781]; MAPKAPK2 (BioGRID) [PMID 33961781]; MCM7 (IntAct) [PMID 23764002]; MED20 (IntAct/BioGRID) [PMID 25281560]; MED23 (IntAct/BioGRID) [PMID 25281560]; MED4 (IntAct/BioGRID) [PMID 25281560]; MOV10 (BioGRID) [PMID 22658674]; NAV1 (IntAct/BioGRID) [PMID 32296183]; NBR1 (BioGRID) [PMID 33226137]; NTRK1 (BioGRID) [PMID 25921289]; OGT (BioGRID) [PMID 32994395]; P4HA3 (IntAct/BioGRID) [PMID 28514442, 33961781]; PFDN5 (IntAct/BioGRID) [PMID 32296183]; PLEC (IntAct/BioGRID) [PMID 30021884]; PNMA1 (IntAct/BioGRID) [PMID 25416956]; POLR1G (BioGRID) [PMID 34079125]; POT1 (IntAct/BioGRID) [PMID 26496610].
RSRC2 interacts with PSENEN (BioGRID) [PMID 33961781]; RAF1 (BioGRID) [PMID 36244648]; RINT1 (IntAct/BioGRID) [PMID 25416956]; SAMD4B (IntAct/BioGRID) [PMID 32296183]; SNRNP70 (BioGRID) [PMID 29802200]; SRPK1 (IntAct/BioGRID) [PMID 23602568]; SRPK2 (IntAct/BioGRID) [PMID 23602568, 33961781]; TERF2IP (BioGRID) [PMID 34079125]; TRIM23 (IntAct/BioGRID) [PMID 25416956]; TRIM54 (IntAct/BioGRID) [PMID 25416956]; UBE2O (BioGRID) [PMID 36273042]; UBQLN1 (IntAct/BioGRID) [PMID 25416956]; UBQLN2 (IntAct/BioGRID) [PMID 32296183]; UBQLN4 (IntAct/BioGRID/HPRD) [PMID 16713569]; UPF2 (BioGRID) [PMID 15231747]; UQCR11 (BioGRID) [PMID 33961781]; ZC3H18 (BioGRID) [PMID 29298432]; ZRANB1 (BioGRID) [PMID 35944360].